microRNA set: TMEM209
Species: Homo sapiens
Database: miEAA, miRTarBase mature

microRNAs (33):
- hsa-miR-1273h-5p
- hsa-miR-142-3p
- hsa-miR-149-3p
- hsa-miR-1827
- hsa-miR-1910-3p
- hsa-miR-2114-3p
- hsa-miR-24-3p
- hsa-miR-298
- hsa-miR-30b-3p
- hsa-miR-3156-5p
- hsa-miR-3174
- hsa-miR-3192-5p
- hsa-miR-3612
- hsa-miR-3689a-3p
- hsa-miR-3689b-3p
- hsa-miR-3689c
- hsa-miR-382-5p
- hsa-miR-4728-5p
- hsa-miR-6073
- hsa-miR-610
- hsa-miR-650
- hsa-miR-6511a-5p
- hsa-miR-661
- hsa-miR-6779-5p
- hsa-miR-6780a-5p
- hsa-miR-6785-5p
- hsa-miR-6799-5p
- hsa-miR-6807-5p
- hsa-miR-6823-3p
- hsa-miR-6883-5p
- hsa-miR-7106-5p
- hsa-miR-921
- hsa-miR-99a-5p
